ZFP82 (ZFP82 zinc finger protein)
Homo sapiens, ChEA3 tissue library, retina

Content: genes co-expressed with the factor in samples of this tissue

Co-expressed genes (300):
PARP11, SLC7A9, TCP11X1, AC004019.10, MTND4P26, ASGR2, OTOG, ANTXRL, RP1-92C4.1, DMC1, ZNF440, TBC1D21, FCRL4, APOC4-APOC2, RP11-526D8.7, MTCO2P9, MTND6P2, MTND3P25, GOLGA6D, C11orf40, OR2M7, RP11-226P1.1, AC016629.7, CFHR5, TRPV5,
SOST, CCR5, FAM27D1, KRT126P, PRPF19P1, SPZ1, GOLGA6A, RP11-566K19.5, ABCC6P2, LY6G6C, ALLC, RP11-654F3.1, CD1B, KLK1, OR4A2P, RP11-189G24.2, MTCO2P1, KLK4, RPL34P3, C8A, SPATA31C1, OR52A1, XXBAC-BPG637J10.3, CH17-132F21.4, CTD-3051L14.14,
PIK3R6, TRBV14, GFRAL, RP11-163O19.16, ADAM18, GLULP3, MTND4P10, FOLH1, OR11H13P, MTCO2P17, RP4-710L4.2, CASP1P2, MTND1P18, OR1J1, TRPC6P1, SSX4, SSX4B, HNRNPA3P2, CYP2C18, COX6CP15, CTD-2014N11.3, SERPINB4, PRAMEF20, MTCO3P22, KRTAP21-4P,
ICOS, RP11-81A1.8, SYF2P1, AKAP17BP, RP11-344N17.15, CD200R1L, OR2L3, OR4C7P, GPR139, LARP7P4, MAGEB18, MTCO2P18, LA16C-60G3.7, MTND4P31, KRT25, NF1P10, CCDC63, DNAJA1P6, MTND2P22, USP24P1, FAM9B, OR5B1P, RP11-548K12.1, RP11-30P21.2, REG3G,
C19orf84, RP11-345E19.2, TSGA13, DNM1P34, RP11-386M24.1, RNGTTP1, ZNF479, OR10P1, OR6P1, GATA1, SDR42E2, AKR1C6P, MTND6P5, IQCH, RP13-278H16.2, VN2R17P, DPEP2, OR4X1, CLEC6A, TCAM1P, RP11-119H12.3, Z95114.7, AC005094.2, AC113618.2, SEMG2,
IGKV5-2, OR10H5, MRPS15P1, OR51A4, RIOK3P1, OR10D3, RP3-388N15.2, OR8U1, OR7E115P, KNCN, VN1R4, KIR2DS2, MYO5BP1, RP11-568G20.2, RP11-393B14.2, RP11-548K12.12, TNFSF14, GJA10, MTND4LP22, AC097499.2, MTND4LP2, OR2B11, AC007204.3, NF1P6, HTR1E,
SATL1, SPACA5, UBE2HP1, CLCN1, RP11-114H24.2, FNDC7, POLR3GP2, RP11-1072N2.2, MTND6P10, C3orf86P, MTND4LP10, RP11-212J19.1, TPRG1, IGBP1P5, OR5AK4P, RP11-168P6.2, RP4-801G22.3, FRG2IP, RP11-69H7.2, RP11-401E5.2, SOFU1, LRRC53, AC016561.1, DPP3P1, GAL3ST1,
CYP4F62P, TSKS, BPIFB3, XAGE2, AC107081.1, RP11-284B18.3, AC007238.1, ADGRE3, MTND3P17, RP13-644M16.3, RP13-157F18.2, RP11-397G17.1, TNFSF8, HSPA8P13, RP11-576N17.4, ERVW-2, RPS27P5, RP11-726G23.12, AC092159.1, MRPS18BP2, RASAL3, C11orf21, AC015922.5, AC023491.2, OR4A41P,
FABP12P1, SNRPGP6, IL2RB, IGLL4P, CBY2, IGKV1D-37, CMB9-14B22.1, MTND2P14, VIL1, EXD1, RP11-666A1.7, OR5D14, OR7E105P, OR4C3, FTLP10, OR4F5, MTND3P5, RP11-483E23.9, CASP5, MTCO2P20, RP11-955H22.2, BNIP3P41, ZNF157, SNRPGP11, RP11-266I3.7,
MIPEPP2, BNIP3P32, RP11-32B5.2, BNIP3P35, RP11-613F22.7, MTND6P12, OR13F1, CDX2, CEACAM21, OR5F2P, HSPE1P16, AP000351.13, RP11-471G13.2, ASTL, GS1-600G8.4, RP3-358H7.1, CTD-2160D9.1, SOCS5P2, SNAI1P1, HDGFL1, IGHV3-63, KRTAP13-1, PRAMEF32P, RP11-1036E20.7, HSPE1P14,
RP11-395A23.1, MTND2P9, RP11-812E19.13, OR7E5P, RP3-359N14.1, TAAR9, SP7, B3GNT2P1, KLF3P2, RPL31P33, GAPDHP53, IGLV10-67, CTC-457E21.5, CTD-2117L12.3, FSHB, RP11-472E5.3, RP4-633H17.2, SLC20A1P1, RP11-72M10.2, S100Z, HMGB3P17, DNM1P50, RP4-742C19.12, OR4K5, SLC9A3P2,
OR4C15, RP11-169K19.1, CYLC1, RPSAP34, HSD3BP1, EEF1GP6, SOHLH1, OR8H2, OR10J1, MTND1P33, CYP2A7P1, OR7E46P, OR2Q1P, MARK2P11, OR6X1, IGKV2D-30, DDX6P1, OR51A2, CYP2A6, CSTP2, SETP11, CTD-2282P23.1, RP11-192C21.3, RP11-490D19.8, ADAM6
